Organism: Homo sapiens
Source: miEAA, GO Annotations indirect mature

microRNAs (18):
hsa-miR-2276-5p, hsa-miR-329-3p, hsa-miR-330-3p, hsa-miR-362-3p, hsa-miR-3919, hsa-miR-3921, hsa-miR-3925-5p, hsa-miR-3939, hsa-miR-4251, hsa-miR-4329, hsa-miR-4330, hsa-miR-4653-5p, hsa-miR-4756-3p, hsa-miR-617, hsa-miR-6505-3p, hsa-miR-6761-5p, hsa-miR-6895-5p, hsa-miR-8485

microRNA set: peptidyl-arginine methylation, to asymmetrical-dimethyl arginine (GO:0019919)
